# hsa-miR-24

Organism: Homo sapiens
Source: Harmonizome dataset TargetScan Predicted Nonconserved microRNA Targets
Set type: microRNA
Association: target gene-microRNA associations predicted using nonconserved miRNA seed sequences
Measurement: association by computational motif search

Genes (562):
ANKRD44 GCSAML CALCR MT1E MT1M CLDN6 CIDEA TMEM209 PSG7 CYTH2 ATRX MRO LPAR6 FRMD7 TMEM86B SPATS2L LTB4R FGFR1OP2 GCNT4 FMO1 C17orf78 IKBKB ZCRB1 KCNK2 FAM218A
CCT6B SLC12A6 ZNF705D CRH PRPF40A HS6ST3 CISH SLC8A2 RBM11 RTL4 CDK2AP2 GPHRA SRI TRAF7 BTN2A2 CPS1 AMOTL2 ATP5MJ UBE2D4 BNIP1 ST8SIA4 ABCG1 SERPINB8 PPCS PAPOLB
CDC73 PTHLH FAM177B ATG13 MRPL4 PRELID1 ACSF2 ZNF329 OR2H1 S1PR2 MYD88 EIF3I ZNF135 SH2D4A RNF41 CTNS TRIM52 TEKT3 TMIE CD86 NIPSNAP2 HYAL1 TP53AIP1 SNX19 CCR1
CCR4 PTPMT1 PRPH2 LAMB3 PRSS33 BRME1 WWOX ZNF705A RUBCNL TSPEAR MARVELD3 ST6GALNAC5 APOBEC4 CD74 MPDU1 CDK16 RAB37 FPR1 GPHRB DIO3 SLC5A6 STAT2 DBNDD1 C2orf72 ATP5IF1
DNAAF5 ADCY7 PLIN4 CCDC134 KRTAP5-9 PSMB8 GM2A PMM2 BOD1 LSM10 USP18 RAB11FIP1 INMT RASL11B COG5 IL10RB ANKMY1 SHFL CDC25A ABCB9 USP54 SLC37A1 LANCL3 ZSWIM7 THRB
FOXI1 FBN1 FASLG NUDT16L1 CTSD SGCB COPG2 LIMS2 NLRX1 KDM5A RIPOR3 CYP2W1 WNT8B SLC4A9 ZNF93 CMTM3 TGFB2 NENF MUC6 STK17B AQP5 NCOA5 ZBTB20 NFKBIE YRDC
CLDN4 HS6ST2 MAPDA ZNF71 CEACAM3 MED22 VASH1 SLC25A15 LRRC75A TECPR1 MAPKAPK3 ITK MTUS2 TCL1B ISOC2 AP2B1 XIAP PAFAH1B2 HERC2 C17orf100 S1PR5 CEACAM4 ZNF483 KLHDC7A BDKRB2
GPM6B PSTPIP2 FGFBP2 SLC35B4 FGFBP3 NKPD1 S100B CFAP69 MAP1A SERPINE2 IL21R ELF3 ARFGAP2 MILR1 CSTPP1 LCE6A P2RY6 AOC3 CES3 TOR2A LOC554223 ASF1B TSHR IP6K2 CEACAM21
ZNF524 BEND7 BTN2A1 KNDC1 ESRP2 GPC4 PTCD3 SHROOM2 PCSK9 EDA2R ARHGEF5 MC2R INTS9 PNMA8B MYBBP1A ACADM RIPK1 MED8 SV2B TXNDC5 CMTM7 PRRG1 SSTR1 KCNG4 SLC24A3
ANGEL2 ZNF48 FNDC7 KSR2 TAB1 CNN2 CHM GADL1 B3GALT5 COX10 HELLS PPIL2 F2RL2 CD300LB TMEM177 SGO1 NPR1 ARHGEF28 SLC6A6 CHDH PACS2 VPREB1 WDR33 CNNM3 CRLF1
L3MBTL1 AACS PCDH1 PPARD RECQL MVB12B LFNG ATOH8 TEF GIMAP1-GIMAP5 DCANP1 GIMAP5 PHF20L1 PLPP5 CDC14A CD99L2 CD3E STAG3L4 FOXO4 PHF8 EFHD1 UPF3A GRIN3A HERC3 ARL13A
BCORL1 C3orf18 PXMP4 KRTAP1-3 CHST4 ADPGK GDPD1 VPS26C RHOV TMEM184A TPRG1 MTMR3 PCDHB3 CTXN1 CPNE7 ERLIN1 GSE1 USH1G PLEK TRAPPC4 RNPEPL1 ZNF875 ADAMTS5 ZKSCAN5 SYAP1
CCL18 POFUT1 THNSL2 EVC MICOS10-NBL1 LRRC58 ZNF416 CLEC2L VPREB3 PRPF19 PDSS2 SLC35F2 STMN1 DNAJA3 WFDC13 CPLX3 FBXO22 ZNF687 ENTPD6 LRRC20 PODN TAF5 NBL1 CRYGN SETBP1
IKBKE BAHCC1 RPS6KB1 PLPPR4 ZMAT4 PLIN3 ABLIM2 TSPOAP1 SLC68A1 ADGRG6 FGL2 HDAC2 PPFIA4 PPP6C BEST4 CHRNA7 HOXA3 PDGFC MYH11 PPP1R16B TF BAALC KCTD17 TRIM62 TOP1
SYNJ2 OAS2 PTPDC1 SLC16A5 SNX31 MMAB TYW5 VWF FADS6 NEUROD1 SPEG CX3CR1 KCNJ5 DNAJA2 MMP16 EMC1 SPECC1L ZNF248 CNTRL ZFTA MAPRE2 AP5M1 CGN VPS33A ACOX3
CCNI2 PPM1G LEPROT EIF3J MEGF8 HAS3 ZDHHC18 UBE2K TP53I11 NSDHL KLKB1 TFE3 GFM1 COA3 SLC19A2 SLC9A8 KCNMB2 TACR1 QTRT2 NEURL1 PAQR7 MAP7D3 ACAD11 ZBTB44 NF1
TMEM266 ZDHHC7 HACD3 TRPC3 TTC22 TBCD COA7 CPD HPS4 AADACL3 LOC100130451 FGF9 LY6K PARVA UBL4B ZNF776 VWA8 LENEP GPR132 SIRPA SP140 PKN3 ITGA2B PFKFB4 CCDC191
CCDC125 TMEM44 ANO5 PLA2G2F CFAP52 SP140L GNAL KRT80 INKA2 ILF3 STARD3NL SETX SEMA4F CD300LF SH2B3 POFUT3 CHST10 PHEX TPSAB1 SDHAF2 DNAJB2 TRIM74 NOL9 CXCR2 TRIM11
TRIM73 QSOX1 TPSB2 TMTC4 ZNF501 KLF8 XKR8 VPS45 GABRD TGFBRAP1 LARS2 AGPAT2 ERP29 STAM NEK11 IRGQ KIR2DS1 SPINK5 KIR2DS2 NECTIN1 ACBD5 ZNF585B DTL LDB3 KRT33B
SYT10 F13A1 USP40 ARPC4-TTLL3 ATP2A1 SLC46A1 DLG3 GATA2 TMC7 CNOT10 CBS PLEKHM3 POLH CADM3 IGHMBP2 SMIM8 PGCKA1 SUN2 WWC1 KLK2 TTLL3 MMP10 TYRO3 KLF9 ZNF616
RCN3 ATP6V0E2 OVOL1 RRAS SERTM1 TLN2 KIR2DS4 NYNRIN SLC7A1 JPH2 ZBTB40 GOT1 DISC1 PBXIP1 FXYD6 MGAT4A GRAMD2A SEMA4G LIN28A ZNF662 PLXNA4 ETV7 JRK AGR2 SELENOF
ACAD9 MLXIP GDPD5 GLB1L2 DRG2 CDCP2 RNF150 CD5L PLEKHA7 TRIM40 CPSF4 TTLL6 CDH13 COPS4 CLTC STKLD1 SREBF2 LEFTY2 ZNF780A DCAF11 ZNF816-ZNF321P C19orf18 PELI2 KIR3DS1 TCF7
TYW3 KAT6A APOA5 PABIR3 IL17REL MYC KCNK6 FBLIM1 ADGRA1 PDP2 WDR25 GRIP2

Link: http://www.targetscan.org/cgi-bin/targetscan/vert_70/targetscan.cgi?mirg=hsa-miR-24
